Organism: Homo sapiens
Source: Enrichr library DisGeNET
Set type: genes associated with a disease
Resource: https://www.disgenet.org

Genes (10):
- CD36 (CD36 molecule (CD36 blood group))
- DGCR2 (DiGeorge syndrome critical region gene 2)
- DGCR6 (DiGeorge syndrome critical region gene 6)
- DGCR8 (DGCR8 microprocessor complex subunit)
- DMPK (DM1 protein kinase)
- ESS2 (ess-2 spliceosome associated protein)
- KCTD1 (potassium channel tetramerization domain containing 1)
- POR (cytochrome p450 oxidoreductase)
- SRD5A2 (steroid 5 alpha-reductase 2)
- TBX1 (T-box transcription factor 1)

Set: Abnormality of the endocrine system
